# abnormal placenta size

Organism: Mus musculus (genes given as human orthologs)
Source: Harmonizome dataset MPO Gene-Phenotype Associations
Set type: phenotype
Association: gene-phenotype associations from phenotyping studies of knockout mice
Measurement: association by various assays depending on phenotype

anomaly in the size or shape of the organ of metabolic interchange between fetus and mother (Mammalian Phenotype Ontology, MP_0004258)

Genes (75):
- ADM (adrenomedullin)
- AGO2 (argonaute RISC catalytic component 2)
- AKT1 (AKT serine/threonine kinase 1)
- ALKBH1 (alkB homolog 1, histone H2A dioxygenase)
- AMOT (angiomotin)
- ARID1A (AT-rich interaction domain 1A)
- BIRC6 (baculoviral IAP repeat containing 6)
- BRAF (B-Raf proto-oncogene, serine/threonine kinase)
- C3 (complement C3)
- CBS (cystathionine beta-synthase)
- CDKN1C (cyclin dependent kinase inhibitor 1C)
- CELF1 (CUGBP Elav-like family member 1)
- CHM (CHM Rab escort protein)
- CHTOP (chromatin target of PRMT1)
- CIRSR (corepressor of RBPJ and splicing regulator)
- CUL4B (cullin 4B)
- DAP3 (death associated protein 3)
- DPH3 (diphthamide biosynthesis 3)
- EGFR (epidermal growth factor receptor)
- EHMT2 (euchromatic histone lysine methyltransferase 2)
- ELAVL1 (ELAV like RNA binding protein 1)
- ELP1 (elongator acetyltransferase complex subunit 1)
- EPCAM (epithelial cell adhesion molecule)
- ERN1 (endoplasmic reticulum to nucleus signaling 1)
- ESX1 (ESX homeobox 1)
- FBXW8 (F-box and WD repeat domain containing 8)
- FGG (fibrinogen gamma chain)
- FOS (Fos proto-oncogene, AP-1 transcription factor subunit)
- FZR1 (fizzy and cell division cycle 20 related 1)
- G6PD (glucose-6-phosphate dehydrogenase)
- GAB1 (GRB2 associated binding protein 1)
- GHR (growth hormone receptor)
- GJB3 (gap junction protein beta 3)
- GJB5 (gap junction protein beta 5)
- GJC1 (gap junction protein gamma 1)
- GPC3 (glypican 3)
- GRB10 (growth factor receptor bound protein 10)
- H19 (H19 imprinted maternally expressed transcript)
- HCST (hematopoietic cell signal transducer)
- HGF (hepatocyte growth factor)
- HSD17B2 (hydroxysteroid 17-beta dehydrogenase 2)
- IGF2 (insulin like growth factor 2)
- IGF2BP1 (insulin like growth factor 2 mRNA binding protein 1)
- IGF2R (insulin like growth factor 2 receptor)
- IL5 (interleukin 5)
- JUP (junction plakoglobin)
- KCNQ1OT1 (KCNQ1 opposite strand/antisense transcript 1)
- LLGL2 (LLGL scribble cell polarity complex component 2)
- MAP2K1 (mitogen-activated protein kinase kinase 1)
- MEG3 (maternally expressed 3)
- MEST (mesoderm specific transcript)
- MET (MET proto-oncogene, receptor tyrosine kinase)
- MYH9 (myosin heavy chain 9)
- NOTCH2 (notch receptor 2)
- NPM1 (nucleophosmin 1)
- NRK (Nik related kinase)
- NSDHL (NAD(P) dependent 3-beta-hydroxysteroid dehydrogenase NSDHL)
- PDGFRA (platelet derived growth factor receptor alpha)
- PEG10 (paternally expressed 10)
- PGF (placental growth factor)
- PHLDA2 (pleckstrin homology like domain family A member 2)
- PLAC1 (placenta associated 1)
- PLK2 (polo like kinase 2)
- PON3 (paraoxonase 3)
- PTP4A2 (protein tyrosine phosphatase 4A2)
- RAF1 (Raf-1 proto-oncogene, serine/threonine kinase)
- RAPGEF2 (Rap guanine nucleotide exchange factor 2)
- RICTOR (RPTOR independent companion of MTOR complex 2)
- RTL1 (retrotransposon Gag like 1)
- SENP2 (SUMO specific peptidase 2)
- SNX13 (sorting nexin 13)
- SSR3 (signal sequence receptor subunit 3)
- STK11 (serine/threonine kinase 11)
- TYROBP (transmembrane immune signaling adaptor TYROBP)
- UTF1 (undifferentiated embryonic cell transcription factor 1)

Link: http://www.informatics.jax.org/searches/Phat.cgi?id=MP:0004258
